Relations of Homo sapiens NUDT14 in curated interaction databases, through Pathway Commons

NUDT14 interacts with AHNAK2 (BioGRID) [PMID 33961781]; ARAF (BIND/IntAct/HPRD) [PMID 12620389]; FIGNL1 (BioGRID) [PMID 33961781]; GNL3L (BioGRID) [PMID 33961781]; HSPA14 (BioGRID) [PMID 33961781]; LNX1 (IntAct/BioGRID) [PMID 25416956, 32296183]; LNX2 (IntAct/BioGRID) [PMID 27107012]; NAA16 (BioGRID) [PMID 35831314]; NIF3L1 (IntAct/BioGRID) [PMID 25416956, 32296183]; NTAQ1 (IntAct/BioGRID) [PMID 25416956, 31515488]; PRNP (IntAct/BioGRID) [PMID 29791485]; RAF1 (BIND/IntAct/HPRD) [PMID 12620389]; REL (IntAct/BioGRID) [PMID 25416956]; SEPTIN4 (BioGRID) [PMID 33961781]; TEPSIN (IntAct/BioGRID) [PMID 32296183]; TERF1 (IntAct/BioGRID) [PMID 21044950]; TERF2IP (IntAct/BioGRID) [PMID 21044950]; TRIM67 (BioGRID) [PMID 36215168]; ZCCHC10 (IntAct/BioGRID) [PMID 25416956].